LCLC103H LUNG TenPx19
Homo sapiens, Enrichr library CCLE Proteomics 2020

Set type: proteins with high abundance in a cell line or tissue by mass spectrometry
Resource: https://portals.broadinstitute.org/ccle

Genes (376):
ZNF302, SIAH2, PGM5, CGB2, MTCL3, GSPT2, CD274, ZNF622, MID1, IP6K1, GTPBP2, CREB3L1, CRCP, GLYCTK, AFAP1L1, NPTN, MT2A, DDX12P, SUV39H1, CFTR, PMAIP1, ANKRD20A1, FMNL3, MAP4, XAGE1A,
SLC35A2, TBC1D2B, NAA38, CADM1, TNRC6A, RUNX2, BBS1, SOWAHD, PGS1, ZNF66, FZD2, UBALD1, KLC3, SNTA1, ZDHHC17, HMGCS1, DYSF, TRAF3IP2, PKN3, SERPINB9, PCDH20, EPG5, GLIS3, CDC37L1, PTN,
ZMIZ2, EVA1A, SHCBP1, PSD3, ACSL4, SYNC, KIAA1958, WWP2, ZBED1, CT47A1, WBP2, ZNF114, GFPT2, KDM4C, SHROOM1, C1QTNF6, C2CD4C, FBXL18, ARHGEF38, CCDC28A, TNFRSF12A, PPP1R18, SNAPC1, MCAM, RHOBTB3,
MBP, MIGA2, SMG6, DOCK9, ZNF16, DCAF12, CDC42SE1, BTG3, DOCK10, ARHGAP29, UBR2, ARHGEF28, ZNF35, CDCP1, DYNC2I2, MAPKAP1, HAPSTR1, MIMS1, SSX1, ANXA8, PUM3, MAMDC2, MID2, IL32, ITPR3,
JCAD, CEP164, JUN, BRSK2, TENM4, FASTKD3, CINP, BICD2, CCDC85B, DPH1, IFFO2, CIT, MAGEC2, ESM1, VAC14, CDIP1, SLC22A3, CEP162, ANLN, BRWD1, HDAC9, AKAP13, NXF2, ABCA1, MAOA,
DCBLD2, C11orf68, CYLD, MMAB, TMEM101, CARD10, UPP1, ARHGEF39, UBXN8, MSANTD3, TEX9, SMAD3, ELF4, SH3BP5, CORO2B, CGNL1, TTC12, GPRC5B, DPM1, MICA, CDA, KLHL18, ZCCHC7, TCIRG1, POLR3A,
POLA1, MRPL16, AURKAIP1, EPHB2, CSNK2A2, LPIN1, ARFGAP3, PLEKHO1, AMPH, KLHL15, DPM3, PER2, TRAF1, CDC6, LSS, SHQ1, FAM219A, AR, CLCN7, B3GALNT1, APOL3, DDX11, MT1E, TENM3, SPANXC,
IQSEC1, NOCT, SMARCA2, PLEKHM2, KCNV2, BCL7B, SH3RF2, KCTD13, HSPB8, CYTH3, SPEG, PARP12, TPM4, TSPY10, SLC4A8, PRIM2, PSMD7, ECD, CCHCR1, MMP2, ICE2, TMEM186, BAHCC1, UBQLN2, CHMP1A,
VCX3B, ADPRH, TRPC1, ADAMTS12, GYPC, ABLIM3, PIP5K1C, NDEL1, BMERB1, HAUS6, TEFM, ARHGEF18, DCAF1, PAPLN, SLCO3A1, KLHL5, ZSWIM8, DVL1, TIMP2, RICTOR, GBP1, MCM10, KLHL9, RRAD, PAGE5,
CSPG4, BAG3, GAS6, OLFML2A, OBSL1, SLC38A7, NELL1, GPN2, CPPED1, TUT1, ZCCHC2, NMT2, C1orf159, BTBD1, MAGEA1, PLCXD1, OPTN, FRMD5, PODXL, LRRC7, HIP1R, RANBP6, DOK1, NHS, TMEM106A,
PDE5A, CDH4, FRMD4B, PEAK1, DST, CCDC66, SPANXB1, PRR11, PLEKHA7, ARHGAP17, CYP51A1, NOA1, TTF2, PEMT, NAGS, KIF24, CMTM3, ABHD15, CHST2, PLEKHJ1, PML, TXNL4B, MICAL2, TFE3, TRIP6,
TSSC4, TULP3, TGIF2LX, SH3BP4, PDCD1LG2, ATP10A, ATPSCKMT, HSBP1, MAGEB4, MLLT11, LHFPL2, FPGS, GPAM, TTC31, HIVEP1, FANCA, CEP250, EEA1, SYNJ2, SNX33, USP54, GJC1, URGCP, MPP2, TSHZ2,
PDLIM4, RAP1GAP2, LIPG, TMEM92, VOPP1, RALA, TSPOAP1, TNFSF9, GRAMD1C, SERPINE1, MAGEC1, TSR3, HKDC1, TMPRSS11E, PLEKHM1, LDOC1, LIMS2, CORO1C, USH2A, TANGO6, MT1X, ATP8B3, CCL20, B9D2, RIPOR1,
MELTF, ELL2, ARL4A, SPANXA1, FILIP1L, GCNT1, CLASP1, JOSD1, ABLIM1, STK33, SGSM2, RBM41, DNAJC15, PDLIM7, CHST11, BACH2, COL7A1, SAMD9, MDC1, CXorf49, DHX16, ABHD3, DAPK1, RNF5, PALM2AKAP2,
CNN1, SST, TINAGL1, TRIO, TRIM44, ULBP3, ACCS, CTAG1A, PDZD2, LOXL1, TUBB2B, ITGA7, TAGLN3, SEMA7A, PCGF5, EIF6, RIC8A, TRABD, JAK1, FTSJ1, TNKS, PDLIM3, SMTN, PDCD2, TAB3,
EPB41L3
